# PAX4 (paired box 4)

Organism: Homo sapiens
Source: ChEA3 tissue library, upper GI
Content: genes co-expressed with the factor in samples of this tissue

Co-expressed genes (300):
MRGPRX1, RP11-240B13.2, SGO1P2, SUMO1P1, MEMO1P3, RP11-71H17.1, MRGPRX2, RP11-255M6.1, PGM5P4, WI2-2373I1.1, RP11-279E1.1, RPS7P7, P2RY4, LARP1BP3, PAQR9, MTATP6P3, VN1R82P, HNRNPA3P4, LGI3, AC006195.2, KRT18P36, CTXN3, PDCL3P6, NYAP1, RPL5P27,
CTC-303L1.1, RP11-435F17.1, PRDM12, CCR12P, CT45A2, RP11-94D20.1, AC013470.6, CTB-31N19.4, MYH1, DTX1, CBLN3, RP11-526K21.2, SIRPB2, POU4F2, RP11-85G20.1, EEPD1, PRKXP1, SCRT1, ARL4AP2, USH1C, ELAVL2, AOX3P, LLNLR-285B5.1, RPL12P44, LHX2,
NALF2, HORMAD1, TRIM60P19, ZFP91-CNTF, RPS4XP18, PPP1R3A, RPS4XP14, CLEC2L, ZNF660, RPL31P54, SLC6A17, RP11-1109M24.14, AC079753.4, CACNG3, TBX4, PARL, SAMD5, RP11-188C12.2, BX842568.4, RP1-159A19.3, ACTBP11, EIF4BP6, FASLG, RP11-492I2.1, MCHR1,
FAM8A1, RP11-124G5.1, SHLD2P1, TMEM198, RPL31P2, RP11-550C4.4, ZNF564, GLP1R, TENT4B, OR7E13P, DNAH6, RP11-432B6.3, KRTAP4-1, AC110299.5, PLEKHG7, SETP12, GABRR3, UBXN10, CENPS-CORT, F2RL2, EEF1DP1, KLHL14, ATMIN, LSMEM1, DRC10,
CTLA4, RP11-30L15.4, RP11-23F23.3, RP11-333A23.1, CFAP157, MAP4K1, CYP3A51P, RPS2P6, AL078584.1, SYNPO2L, RGMA, AKR1B10P2, CELA2A, CACNA1B, FLJ42102, EEF1A1P19, CRYGD, RPL7P26, RASSF9, SYT2, TAF9, RPS4XP6, SOX18, CTD-2006C1.13, LEKR1,
KBTBD11, RP13-395E19.4, GSTA9P, SLC4A1AP, IRAK1BP1, RP11-1060J15.3, NOTCH2P1, RP11-452N17.1, RPL5P10, RP11-220D10.1, RAE1, CTXN2, PTTG2, TH, PIGX, ZNF732, NANOS3, RPL5P14, LRFN1, TNFSF11, CTD-2224J9.4, AGGF1P8, ANKEF1, TMEM156, PTH2R,
SUGT1P3, RSU1P2, TEKT4, ADGRE2, ANO3, OMA1, CHRNB2, ZNF48, SYN3, PLAAT2, SOX17, TMCO4, RPL23AP85, C2orf68, PLCXD2, DBF4B, ASB12, RP11-368M16.6, LRRC73, PLCD3, PIWIL2, SECTM1, RPL35P9, MARCHF11, MCPH1,
MAGED1, PRSS40A, ARSJ, MTND1P9, ANKRD33, FAM178B, RPL12P15, RBPMS2, RPLP0P2, COL22A1, TRIM32, OR7E14P, XKRX, RP11-128B16.5, LRRC63, RP11-214O14.1, ADGRG7, LRRC43, UBXN2B, TMEM132E, EPB41L4A, SMOX, ZNF674, RPL21P136, CDK16,
USH1G, R3HDM2P2, RP11-690G19.4, RP11-84O12.2, CHURC1, PATE2, CCDC110, BAGE2, MMP3, ZNF700, TRIM31, RP5-1198O20.5, TDRD12, RP11-1267H10.2, AC096664.1, RFC3, SINHCAF, CDH18, SLFN12L, PRKAB2, SHISAL2B, RP11-577H5.5, HMGB3P17, MTCH1, RUMY3,
NUDT14, RIN1, ZMIZ2, SNX29P1, SWSAP1, DYNLL2, THAP12, TREML2, ZFP30, SSX2B, RP11-44M6.3, SERPINA10, FABP6, ABHD15, CIMAP3, ACTR1A, WDR53, AL691477.1, RP11-42D20.1, ZIK1P1, ANKRD28, CYP21A1P, RP11-329A14.1, KRABD5, TEX9,
LAMA1, ZFR, UMAD1, FOXD3, PSMC6, CNPY3, MTCO1P15, RP11-402G3.4, TMEM78, TNRC18P3, KCNJ5, KCND2, SMIM5, TCAF2P1, TMEM125, TTC29, SEC61B, WNT7A, FAM43A, MTATP6P1, ZRANB3, SNN, METTL5, LYSET, EEF1A1P1,
SYCE2, KRABD2, SETD9, UGDH, NT5C2, MRPL24, ARL6IP6, NSRP1, TP53RK, HSPA4L, FAM86C2P, PABPC1L2A, TERF1, LINC00680, NACAP7, MISFA, RSPO1, TRIM71, KRTAP4-16, TMT1A, RPL21P71, ZNF182, GOLIM4, NEK11, PPP1R14C
